# regulation of fatty acid metabolic process

Organism: Arabidopsis thaliana
Source: Gene Ontology annotations
Aspect: biological process
Evidence codes: IMP mutant phenotype

Any process that modulates the frequency, rate or extent of the chemical reactions and pathways involving fatty acids.

Genes annotated directly (1):
- AT2G38550 (Transmembrane proteins 14C): acts upstream of or within, IMP PMID:31198959

Further genes annotated to more specific terms (30):
MYB92, LEC1, PDK, GRI, MYB118, RBL15, PMDH2, NRB4, SAL1, AT1G13460, WRI4, RFC3, BIK1, PMDH1, DEG15, MOB1-like, SOB3, AT4G19045, PP2A-2, TPC1, CHL, GLB1, AT5G20440, AT3G04590, DAL1,
MYB115, AT3G56130, AT5G05280, ADAP, ASG2

Identifier: GO:0019217
Synonyms: regulation of fatty acid metabolism
Parent terms: is a regulation of ketone metabolic process; is a regulation of lipid metabolic process; is a regulation of small molecule metabolic process
Regulates: regulates fatty acid metabolic process
Child terms with annotated genes: regulation of fatty acid biosynthetic process (21); negative regulation of fatty acid metabolic process (6); positive regulation of fatty acid metabolic process (9); regulation of fatty acid oxidation (7); regulation of acyl-CoA biosynthetic process (1); regulation of jasmonic acid metabolic process (9)
